# Neutrophil lineage, Blood

Organism: Homo sapiens
Source: CellMarker 2.0
Tissue: Blood
Condition: normal

Marker genes (2):
- CSF3R (colony stimulating factor 3 receptor): experiment (PMID 34128959)
- CXCR2 (C-X-C motif chemokine receptor 2): experiment (PMID 34128959)

Papers: Multi-omic profiling reveals widespread dysregulation of innate immunity and hematopoiesis in COVID-19. The Journal of experimental medicine 2021 (PMID 34128959)
